microRNA set: VAMP3
Species: Homo sapiens
Database: miEAA, miRTarBase mature

microRNAs (58):
hsa-let-7b-5p, hsa-miR-124-3p, hsa-miR-1286, hsa-miR-1299, hsa-miR-152-5p, hsa-miR-155-5p, hsa-miR-182-3p, hsa-miR-19a-3p, hsa-miR-19b-3p, hsa-miR-202-3p, hsa-miR-203a-5p, hsa-miR-29a-5p, hsa-miR-302a-3p, hsa-miR-302b-3p, hsa-miR-302c-3p, hsa-miR-302d-3p, hsa-miR-302e, hsa-miR-30a-5p, hsa-miR-3202, hsa-miR-365a-3p, hsa-miR-365b-3p, hsa-miR-372-3p, hsa-miR-373-3p, hsa-miR-381-5p, hsa-miR-382-5p,
hsa-miR-3910, hsa-miR-3920, hsa-miR-3978, hsa-miR-4314, hsa-miR-4533, hsa-miR-4678, hsa-miR-4722-5p, hsa-miR-4766-5p, hsa-miR-4782-5p, hsa-miR-495-5p, hsa-miR-5093, hsa-miR-516b-5p, hsa-miR-519a-3p, hsa-miR-519b-3p, hsa-miR-519c-3p, hsa-miR-520a-3p, hsa-miR-520b-3p, hsa-miR-520c-3p, hsa-miR-520d-3p, hsa-miR-520e-3p, hsa-miR-569, hsa-miR-5692a, hsa-miR-5700, hsa-miR-5706, hsa-miR-597-3p,
hsa-miR-605-3p, hsa-miR-6128, hsa-miR-6776-5p, hsa-miR-6861-5p, hsa-miR-7977, hsa-miR-873-5p, hsa-miR-875-3p, hsa-miR-98-5p
